Organism: Rattus norvegicus
Source: Alliance of Genome Resources disease annotations
Evidence codes: IEA electronic annotation

Associated genes (1):
- Fancm (FA complementation group M): implicated via orthology, IEA based on FANCM (Hsa)

Disease: spermatogenic failure 28
A spermatogenic failure characterized by nonobstructive azoospermia and a Sertoli cell-only phenotype in testes that has material basis in homozygous or compound heterozygous mutation in the FANCM gene on chromosome 14q21.2.
Identifier: DOID:0111916
Synonyms: SPGF28
Parent terms: is a autosomal recessive disease; is a spermatogenic failure
